# Neurexins and neuroligins

Organism: Rattus norvegicus
Source: Reactome, Enrichment Map gene sets
Note: members projected from human orthologs

Genes (31):
- Nlgn2 (neuroligin 2)
- Dlg3 (discs large MAGUK scaffold protein 3)
- Lrrtm2 (leucine rich repeat transmembrane neuronal 2)
- Nrxn3 (neurexin 3)
- Epb41 (erythrocyte membrane protein band 4.1)
- Dlgap1 (DLG associated protein 1)
- Lrrtm3 (leucine rich repeat transmembrane neuronal 3)
- Nlgn1 (neuroligin 1)
- Homer2 (homer scaffold protein 2)
- Dlgap4 (DLG associated protein 4)
- Cask (calcium/calmodulin dependent serine protein kinase)
- Epb41l5 (erythrocyte membrane protein band 4.1 like 5)
- Shank1 (SH3 and multiple ankyrin repeat domains 1)
- Dlg4 (discs large MAGUK scaffold protein 4)
- Dlgap2 (DLG associated protein 2)
- Dlgap3 (DLG associated protein 3)
- Grm1 (glutamate metabotropic receptor 1)
- Shank3 (SH3 and multiple ankyrin repeat domains 3)
- Epb41l3 (erythrocyte membrane protein band 4.1-like 3)
- Lrrtm4 (leucine rich repeat transmembrane neuronal 4)
- Lrrtm1 (leucine rich repeat transmembrane neuronal 1)
- Sorbs2 (sorbin and SH3 domain containing 2)
- Grm5 (glutamate metabotropic receptor 5)
- Nrxn2 (neurexin 2)
- Epb41l1 (erythrocyte membrane protein band 4.1-like 1)
- Epb41l2 (erythrocyte membrane protein band 4.1-like 2)
- Homer1 (homer scaffold protein 1)
- Nlgn3 (neuroligin 3)
- Nrxn1 (neurexin 1)
- Dlg2 (discs large MAGUK scaffold protein 2)
- Homer3 (homer scaffold protein 3)

Identifier: R-RNO-6794361.1
